GO term: riboflavin kinase activity
Species: Danio rerio
Database: Gene Ontology annotations
Description: Catalysis of the reaction: ATP + riboflavin = ADP + FMN + 2 H+.
Identifier: GO:0008531
Parent terms: is a kinase activity; is a phosphotransferase activity, alcohol group as acceptor
Aspect: molecular function
Evidence codes: IBA biological aspect of ancestor; IEA electronic annotation

Genes annotated directly (1):
- rfk (riboflavin kinase): enables, IEA; IBA
